Organism: Homo sapiens
Source: Enrichr library Reactome 2022
Set type: genes taking part in a curated pathway
Resource: https://reactome.org/download-data

Genes (114):
KIDINS220, FRS2, MEF2C, CRKL, ARC, ID3, MAPK3, PPP2CB, ADCYAP1R1, DUSP6, ASCL1, RPS6KA2, RALA, MAPKAPK3, STAT3, IRS2, PIK3CA, MAPKAPK2, NGF, FOSL1, PPP2R1B, PLCG1, SHC1, SHC2, AP2B1,
CHD4, SRC, VGF, SGK1, EP300, MAP2K2, EGR3, DUSP3, NRAS, RIT2, NAB2, MAPK12, SOS1, AP2M1, TCF12, FOSB, MEF2D, SRF, KCNH8, RHOA, CDK5R2, MAPK13, EGR4, MAPK7, IRS1,
DNM3, BCL11B, EGR1, GRB2, ID2, MAP2K1, RPS6KA1, RAP1A, DNM2, CLTC, REST, JUND, RAPGEF1, DNM1, TF, RNASEH2A, AP2A1, CDK5, LYL1, ADORA2A, EGR2, CREB1, DUSP4, CRK, NAB1,
RALB, MEF2A, NTRK1, RPS6KA5, PIK3CB, AP2S1, SHC3, MAPK1, VRK3, MAP2K5, GDNF, ID4, SH3GL2, NTRK2, CDK5R1, PIK3R2, PIK3R1, SH3GL3, PPP2CA, TRIB1, AP2A2, RPS6KA3, CLTA, YWHAB, FOS,
BRAF, ID1, PPP2R5D, DNAL4, RALGDS, TPH1, MAPK11, RRAD, F3, PPP2R1A, MAPK14, HRAS, ADCYAP1, DUSP7

Gene set: Signaling By NTRK1 (TRKA) R-HSA-187037
